Endothelial Cell Of artery - Heart
Homo sapiens, Enrichr library HuBMAP ASCTplusB augmented 2022

Set type: marker genes of a cell type
Resource: https://hubmapconsortium.github.io/ccf-asct-reporter/

Genes (103):
ETS2, ADAM15, ICAM2, ARPIN, ZNF394, PDGFB, PCDH1, DUSP22, CYTH3, MT-CO1, JAG1, KDR, PECAM1, SRSF8, DENND3, CXCL12, KIAA0040, EPAS1, KLHDC8B, CASKIN2, ARHGEF15, ALKBH5, MCAM, NCOA4, TSPAN9,
PDGFRB, ECSCR, FLT4, LDB2, ESAM, VWF, ITGB4, NOTCH4, CD93, SHE, SNAP29, MMP15, CEP68, ACVRL1, FZD4, FLT1, ZNF438, C1orf198, GIMAP8, ATP5MJ, TEK, ITPKB, FGD5, STAB1, NDUFB5,
RASIP1, PIK3R3, RAPGEF1, S1PR1, GJA4, HYAL2, ITGA6, PLEKHG1, NGRN, MXRA7, NEDD9, KCTD12, NDUFA10, CYB5D1, C22orf39, MAF1, DOCK6, SNN, GIMAP6, BCL6B, SLC25A23, ERG, CD99L2, ROBO4, LRPAP1,
PALM2AKAP2, F11R, TIE1, YY1AP1, ITGA9, ZNF33A, KIAA1143, ADAM23, ZBTB46, NOD1, AFAP1L1, TMEM127, DIPK2B, ADCY4, RPS25, PPP1R3B, ADGRF5, ENTPD1, COX7B, TGM2, PCDH12, MOAP1, MCF2L, RGS3, NDUFA5,
PODXL, CDH5, TAMALIN
